# PMC7425605-12964 2020 624 MOESM3 ESM.docx-0-GATA5 GATA5

Organism: Homo sapiens
Source: Enrichr library Rummagene transcription factors
Set type: gene sets mined from supplementary tables of open-access papers
Resource: https://rummagene.com/

Genes (12):
HIPK1, HIPK2, HIPK3, HIPK4, HUS1, IGFBP3, IL1A, ITPR1, ITPR2, KRAS, LIN52, LIN54

Study: PMC7425605
